Relations of Homo sapiens MBD3L1 in curated interaction databases, through Pathway Commons

MBD3L1 interacts with AIRIM (IntAct/BioGRID) [PMID 32296183]; ANKS1A (BioGRID) [PMID 32296183]; BCL11A (IntAct/BioGRID) [PMID 26186194, 28514442, 33961781]; BEND7 (IntAct/BioGRID) [PMID 26186194, 28514442, 33961781]; BOLA2 (BioGRID) [PMID 32296183]; BOLA2B (BioGRID) [PMID 32296183]; C1orf74 (IntAct/BioGRID) [PMID 32296183]; CDK2AP1 (IntAct/BioGRID) [PMID 26186194, 28514442, 33961781]; CHD3 (IntAct/BioGRID) [PMID 15456747, 26186194, 28514442, 33961781]; CHD4 (IntAct/BioGRID) [PMID 26186194, 28514442, 33961781]; CHD5 (BioGRID) [PMID 33961781]; CLCNKA (IntAct/BioGRID) [PMID 32296183]; CLIC3 (IntAct/BioGRID) [PMID 32296183]; CTNNA3 (IntAct/BioGRID) [PMID 32296183]; DTX2 (IntAct/BioGRID) [PMID 32296183]; EFHC1 (IntAct/BioGRID) [PMID 32296183]; EXOC8 (IntAct/BioGRID) [PMID 32296183]; FAM124B (IntAct/BioGRID) [PMID 32296183]; FHL2 (IntAct/BioGRID) [PMID 32296183]; FNDC3B (IntAct/BioGRID) [PMID 32296183]; FRS3 (IntAct/BioGRID) [PMID 32296183]; GATAD2A (IntAct/BioGRID) [PMID 26186194, 28514442, 32296183, 33961781]; GATAD2B (IntAct/BioGRID) [PMID 26186194, 28514442, 33961781]; GNB4 (BioGRID) [PMID 26186194]; GPSM3 (IntAct/BioGRID) [PMID 32296183].
MBD3L1 interacts with GTF2IRD1 (IntAct/BioGRID) [PMID 26275350]; GTPBP3 (IntAct/BioGRID) [PMID 32296183]; HDAC1 (IntAct/BioGRID/HPRD) [PMID 15456747, 26186194, 28514442, 33961781]; HDAC2 (IntAct/BioGRID/HPRD) [PMID 15456747, 26186194, 28514442, 33961781]; IL16 (IntAct/BioGRID) [PMID 32296183]; KCTD9 (IntAct/BioGRID) [PMID 32296183]; KIFC3 (IntAct/BioGRID) [PMID 32296183]; LMO1 (IntAct/BioGRID) [PMID 32296183]; LMO3 (IntAct/BioGRID) [PMID 32296183]; MAD2L2 (IntAct/BioGRID) [PMID 32296183]; MBD2 (BioGRID/HPRD) [PMID 15456747]; MBD3 (BioGRID/HPRD) [PMID 15456747]; MLH1 (IntAct/BioGRID) [PMID 32296183]; MPPED2 (IntAct/BioGRID) [PMID 32296183]; MTA1 (IntAct/BioGRID/HPRD) [PMID 15456747, 26186194, 28514442, 33961781]; MTA2 (IntAct/BioGRID/HPRD) [PMID 15456747, 26186194, 28514442, 33961781]; MTA3 (IntAct/BioGRID) [PMID 26186194, 28514442, 33961781]; NDUFAF3 (IntAct/BioGRID) [PMID 32296183]; NEK6 (IntAct/BioGRID) [PMID 32296183]; NXF1 (IntAct/BioGRID) [PMID 32296183]; RBBP4 (IntAct/BioGRID/HPRD) [PMID 15456747, 26186194, 28514442, 33961781]; RBBP7 (IntAct/BioGRID/HPRD) [PMID 15456747, 26186194, 28514442, 33961781]; SH2D4A (IntAct/BioGRID) [PMID 32296183]; SIN3A (BioGRID) [PMID 15456747]; SNAPC5 (IntAct/BioGRID) [PMID 32296183].
MBD3L1 interacts with SNRPB (IntAct/BioGRID) [PMID 32296183]; STX11 (IntAct/BioGRID) [PMID 32296183]; SUOX (IntAct/BioGRID) [PMID 32296183]; TRAPPC2 (IntAct/BioGRID) [PMID 32296183]; TRAPPC2B (BioGRID) [PMID 32296183]; TSGA10 (IntAct/BioGRID) [PMID 32296183]; TSGA10IP (IntAct/BioGRID) [PMID 32296183]; TSSK3 (IntAct/BioGRID) [PMID 32296183]; UBL5 (IntAct/BioGRID) [PMID 32296183]; USP20 (BioGRID) [PMID 32296183]; ZBTB2 (IntAct/BioGRID) [PMID 26186194, 28514442, 33961781]; ZBTB20 (BioGRID) [PMID 33961781]; ZNF219 (IntAct/BioGRID) [PMID 26186194, 28514442, 33961781]; ZNF296 (IntAct/BioGRID) [PMID 26186194, 28514442, 33961781]; ZNF423 (IntAct/BioGRID) [PMID 26186194, 28514442, 33961781]; ZNF521 (IntAct/BioGRID) [PMID 26186194, 28514442, 33961781]; ZNF639 (BioGRID) [PMID 33961781]; ZNF76 (IntAct/BioGRID) [PMID 32296183]; ZNF77 (IntAct/BioGRID) [PMID 32296183].